Set: Abnormal Pulmonary Artery Morphology MP:0000484
Species: Mus musculus
Database: Enrichr library MGI Mammalian Phenotype Level 4 2024
Set type: genes associated with a phenotype
Resource: http://www.informatics.jax.org/

Genes (25):
Cdo1, Nos3, Ephb4, Lama5, Amn, Vegfb, Ddah1, Foxm1, Foxf1, Jmjd6, Pdgfrb, Nrp1, Bmpr2, Hif3a, THUMPD3-AS1, Eln, Nprl3, Sod3, Hey2, Adora2a, Vip, Lox, Shh, Rere, Slc6a4
